Ganglioside GD3 (d18:0/23:0)
Homo sapiens, Harmonizome dataset HMDB Metabolites of Enzymes

Link: http://www.hmdb.ca/metabolites/HMDB11865
Set type: metabolite
Association: protein-metabolite associations by manual literature curation
Measurement: association by literature curation

Genes (39):
- PIGG (phosphatidylinositol glycan anchor biosynthesis class G (EMM blood group))
- PIGA (phosphatidylinositol glycan anchor biosynthesis class A)
- CD1B (CD1b molecule)
- GM2A (ganglioside GM2 activator)
- PIGX (phosphatidylinositol glycan anchor biosynthesis class X)
- PIGC (phosphatidylinositol glycan anchor biosynthesis class C)
- LBP (lipopolysaccharide binding protein)
- PIGP (phosphatidylinositol glycan anchor biosynthesis class P)
- PIGK (phosphatidylinositol glycan anchor biosynthesis class K)
- PIGT (phosphatidylinositol glycan anchor biosynthesis class T)
- B3GALT5 (beta-1,3-galactosyltransferase 5)
- PIGN (phosphatidylinositol glycan anchor biosynthesis class N)
- B3GNT5 (UDP-GlcNAc:betaGal beta-1,3-N-acetylglucosaminyltransferase 5)
- PIGB (phosphatidylinositol glycan anchor biosynthesis class B)
- PIGQ (phosphatidylinositol glycan anchor biosynthesis class Q)
- PIGO (phosphatidylinositol glycan anchor biosynthesis class O)
- GLTPD2 (glycolipid transfer protein domain containing 2)
- CPTP (ceramide-1-phosphate transfer protein)
- GBA2 (glucosylceramidase beta 2)
- PIGW (phosphatidylinositol glycan anchor biosynthesis class W)
- GBGT1 (globoside alpha-1,3-N-acetylgalactosaminyltransferase 1 (FORS blood group))
- PIGH (phosphatidylinositol glycan anchor biosynthesis class H)
- PLEKHA8 (pleckstrin homology domain containing A8)
- PIGY (phosphatidylinositol glycan anchor biosynthesis class Y)
- CD1A (CD1a molecule)
- PIGM (phosphatidylinositol glycan anchor biosynthesis class M)
- GPAA1 (glycosylphosphatidylinositol anchor attachment 1)
- PIGS (phosphatidylinositol glycan anchor biosynthesis class S)
- PLEKHA8P1 (pleckstrin homology domain containing A8 pseudogene 1)
- PIGZ (phosphatidylinositol glycan anchor biosynthesis class Z (Gwada blood group))
- CD1C (CD1c molecule)
- NPC2 (NPC intracellular cholesterol transporter 2)
- PIGF (phosphatidylinositol glycan anchor biosynthesis class F)
- PIGV (phosphatidylinositol glycan anchor biosynthesis class V)
- PIGL (phosphatidylinositol glycan anchor biosynthesis class L)
- GLTP (glycolipid transfer protein)
- CD1D (CD1d molecule)
- CD1E (CD1e molecule)
- PIGU (phosphatidylinositol glycan anchor biosynthesis class U)
